Gene set: Fc-epsilon receptor signaling pathway
Species: Homo sapiens
Database: Harmonizome dataset GO Biological Process Annotations 2025
Description: A series of molecular signals initiated by the binding of the Fc portion of immunoglobulin E (IgE) to an Fc-epsilon receptor on the surface of a signal-receiving cell, and ending with regulation of a downstream cellular process, e.g. transcription. The Fc portion of an immunoglobulin is its C-terminal constant region. (Gene Ontology, GO_0038095)
Link: http://amigo.geneontology.org/amigo/term/GO:0038095
Set type: biological process
Association: gene-biological process associations from curated gene annotations
Measurement: association by literature curation

Genes (23):
BTK, FCER1G, FER, IKBKB, LILRA4, LYN, MAP2K4, MAP2K7, MAP3K1, MAP3K7, MAPK10, MAPK8, MAPK9, NR4A3, PLCG1, PLCG2, PRKCQ, SOS1, SYK, TRAF6, VAV1, VAV2, VAV3
